Organism: Homo sapiens
Source: ChEA3 tissue library, cervix
Content: genes co-expressed with the factor in samples of this tissue

Co-expressed genes (300):
WFDC11, AC138517.6, AC004076.7, GOLGA2P9, BEST3, TUBA5P, SUCLG2P4, TEKT3, SLC39A5, NRL, LGALS14, ABCC13, HNRNPA1P43, RASL10A, RGS11, SNX18P12, RP11-756P10.3, HNRNPABP1, KRT18P51, OR7E21P, MYH4, AC068044.1, GLYATL2, KRTAP5-4, KRT8P24,
RAC1P4, MCHR2, CH17-125A10.1, SNX18P14, PPIAP13, ZIC4, RBMXP2, RP1-140J1.4, AC126365.1, CCDC60, RP11-417N10.5, MYH13, CTD-2349B8.1, SPTSSB, HAVCR1, FAM197Y2, ATP12A, RP11-262D11.2, PRORY, NOXO1, P2RX2, UGT2A1, KNG1, EXD1, LRRC43,
LRRC37A5P, EEF1A1P5, RP11-805F19.4, RPL12P42, GPR4, INSL3, CALM2P2, CCDC144NL, ZFP2, NOTO, RP11-553P9.1, DMGDH, GNGT1, GDF5-AS1, NRROS, LRRTM4, DSCAM, CTC-429P9.4, SUN3, KRT8P18, PCP4, RAMP3, GFRA1, HERC2P5, RP11-542C16.2,
KRT8P11, CYCSP35, HERC2P8, NBEAP1, BHMT, SKA2P1, RP11-153M7.3, BDKRB1, GFRAL, TTLL10, RP11-457M11.6, PPP1R14BP2, COL28A1, FAM180A, PMCHL2, EPHA10, LLNLF-173C4.1, DCC, TBXA2R, TFF1, AIRIM, LAMB4, GP2, CLCN3P1, RPS11P6,
RPH3A, C1orf50, CHRNA3, RELN, LCN12, TLR7, TMC1, PDE1B, ILDR1, NPM1P27, AC098614.2, UGT1A1, DMBX1, RP4-673D20.3, GNRHR2, SLC30A8, CELP, RP11-74M13.4, CLN8, POLN, OPA3, BCAS3, POLR2J4, PPM1D, SERTAD3,
COL9A1, IQCN, TSPAN19, AC145141.1, CATSPER2, DNM1P46, RP11-302B13.1, PTPN7, FREM2, SNX29P2, AL354828.2, CLUL1, AC027612.3, AC006486.9, RP11-231P20.6, PLEKHB1, SRP72P2, RP11-648O15.1, NSG1, PERM1, NPAP1P2, KANK3, NAP1L1P1, TMEM86A, TAF8,
PPM1F, AC092933.4, FANCD2OS, NLGN4Y, TBC1D10B, PLPPR3, RNF223, SHH, SHANK2, PYROXD2, SMIM22, POU5F1B, MTCO3P12, FSD1, CTB-50L17.14, LRMDA, RIC3, FHIT, SULT2B1, RAB36, TRUB2, FTH1P2, DYNC2LI1, TBC1D22A, OTUD6A,
AC074019.2, DBF4B, HSPA1L, ALDH5A1, GRAMD4P3, AC136289.1, OLA1P2, CRB3, CACNG4, C10orf67, CTC-559E9.6, GUSBP5, DBNDD1, GREB1, KCNMB2, CNTNAP2, PADI4, SLC19A3, IDI2, UBAP1L, ZNF250, HMGN2P3, KCNH6, AC000089.3, ILKAP,
QPCTL, UBE2SP2, ZNF432, WDR93, RPSAP46, CEP112, IL17RE, MAGEB10, ZNF439, MBD5, TRIM61, SNHG32, CRCP, RP11-274B21.12, C17orf67, CCDC24, RP11-597D13.7, ZNF552, HTN1, TMEM80, RP3-499B10.3, ZNF540, MRO, CXCR5, PLA2G4D,
RABEPK, ZNF101, PCDHB16, FBXL18, BCAS1, CPAMD8, DRC3, SEPTIN14, ZNF875, ZNF99, UPK3B, ZNF492, SLFN12L, LANCL2, ZNF726, IFT22, PNLIPP1, SLC36A2, RP11-229P13.2, GTF2IRD2P1, GPR27, ZNF461, C6orf141, ZNF114, GSG1,
ARL5C, C12orf60, ZSWIM7, C19orf47, GDPD1, C2, GRM4, PANO1, KCNK3, PCSK2, ZNF782, CFAP299, VSIG1, C4orf36, ZNF83, XXBAC-BCX105G6.12, HMGB1P39, RIMKLA, CYP2B6, RPL21P122, TBX2, NEURL3, AC104306.1, CTB-134H23.3, SV2B,
ZNF670-ZNF695, ZNF487, ZCWPW2, ZDHHC15, MYL10, CDC5L, DTNA, ABHD14A, RP11-849H4.2, USP9Y, GRB14, RNF180, AC008132.13, ACSBG1, SLC35D4, CCL16, ZIM3, PLEKHM1P1, KCNAB3, AS3MT, SLC12A8, LRCH3, TRIM69, HID1, GATA3

Transcription factor: HOXC5 (homeobox C5)
